microRNA set: lamellipodium (GO:0030027)
Species: Rattus norvegicus
Database: miEAA, GO Annotations indirect mature

microRNAs (10):
- rno-miR-34a-5p
- rno-miR-124-3p
- rno-miR-141-3p
- rno-miR-200a-3p
- rno-miR-133a-5p
- rno-miR-134-5p
- rno-miR-34a-3p
- rno-miR-378a-5p
- rno-miR-128-3p
- rno-miR-146a-5p
